HP_ABNORMAL_VITREOUS_HUMOR_MORPHOLOGY
Homo sapiens, MSigDB 2026.2.Hs, Human Phenotype Ontology

Abnormal vitreous humor morphology. Any structural anomaly of the vitreous body. [https://orcid.org/0000-0002-0736-9199]

Exact source: HP:0004327

Members (53):
- ARL3 (ARF like GTPase 3)
- ARSK (arylsulfatase family member K)
- ATOH7 (atonal bHLH transcription factor 7)
- BAP1 (BRCA1 associated deubiquitinase 1)
- BCOR (BCL6 corepressor)
- BEST1 (bestrophin 1)
- BMP4 (bone morphogenetic protein 4)
- CAPN5 (calpain 5)
- COL11A1 (collagen type XI alpha 1 chain)
- COL11A2 (collagen type XI alpha 2 chain)
- COL18A1 (collagen type XVIII alpha 1 chain)
- COL2A1 (collagen type II alpha 1 chain)
- COL9A1 (collagen type IX alpha 1 chain)
- COL9A2 (collagen type IX alpha 2 chain)
- COL9A3 (collagen type IX alpha 3 chain)
- COX7B (cytochrome c oxidase subunit 7B)
- CRB1 (crumbs cell polarity complex component 1)
- CRPPA (CDP-L-ribitol pyrophosphorylase A)
- CTNNB1 (catenin beta 1)
- ERBB3 (erb-b2 receptor tyrosine kinase 3)
- ESAM (endothelial cell adhesion molecule)
- FZD4 (frizzled class receptor 4)
- GON4L (gon-4 like)
- HCCS (holocytochrome c synthase)
- HLA-A (major histocompatibility complex, class I, A)
- HYAL2 (hyaluronidase 2)
- ITGAV (integrin subunit alpha V)
- KCNJ13 (potassium inwardly rectifying channel subfamily J member 13)
- LAMB2 (laminin subunit beta 2)
- LOXL3 (lysyl oxidase like 3)
- LRP5 (LDL receptor related protein 5)
- NDP (norrin cystine knot growth factor NDP)
- NDUFB11 (NADH:ubiquinone oxidoreductase subunit B11)
- NF2 (NF2, moesin-ezrin-radixin like (MERLIN) tumor suppressor)
- NOTCH3 (notch receptor 3)
- NR2E3 (nuclear receptor subfamily 2 group E member 3)
- P3H2 (prolyl 3-hydroxylase 2)
- PAK2 (p21 (RAC1) activated kinase 2)
- PAX6 (paired box 6)
- PPP2R5C (protein phosphatase 2 regulatory subunit B'gamma)
- PROC (protein C, inactivator of coagulation factors Va and VIIIa)
- PRPF8 (pre-mRNA processing factor 8)
- PRR12 (proline rich 12)
- RB1 (RB transcriptional corepressor 1)
- RPGRIP1 (RPGR interacting protein 1)
- RS1 (retinoschisin 1)
- SIX3 (SIX homeobox 3)
- SMC5 (structural maintenance of chromosomes 5)
- TSPAN12 (tetraspanin 12)
- TTR (transthyretin)
- VCAN (versican)
- ZNF408 (zinc finger protein 408)
- ZSWIM6 (zinc finger SWIM-type containing 6)
